Organism: Homo sapiens
Source: PTMsigDB
Category: kinase substrate sites from in vitro kinase-to-phosphosite screens

Substrates and sites (152):
- ACIN1: T254
- ACLY: S481
- ADD3: S645
- AEBP2: S24
- AFAP1: S264; S265
- AHCTF1 (AT-hook containing transcription factor 1): S1218; S1222
- AHNAK: S41
- ALG5: S62
- APC (APC regulator of Wnt signaling pathway): S999
- APEH: S185
- ATF2: T71
- ATF7: T53
- ATP1A1: S722
- ATXN2L: S111
- BAG3: S377; S385
- BCR: S122
- CALU: T65
- CAMSAP2: S1292
- CAPZB: S207
- CAST: S380
- CBL: S900
- CBR1: S56
- CCDC86 (coiled-coil domain containing 86): S91; S113
- CDC42BPB: S1693
- CDC5L: T385; T396
- CDCA7L: T83
- CDK12: S249
- CENPF: T144
- DBNL: S232
- DHX38 (DEAH-box helicase 38): S232
- DNMT1 (DNA methyltransferase 1): S378
- DTL (denticleless E3 ubiquitin protein ligase adapter): T429
- DUS3L: S276; S277; T273
- DUT: S99; S248; T95; T239
- DYNC1LI1: S207
- DYNC1LI2: S117
- EGLN1: S125
- EIF2A (eukaryotic translation initiation factor 2A): T493
- EIF3G: S189
- ENO1: S310
- EPRS1 (glutamyl-prolyl-tRNA synthetase 1): S883; S886; T737
- EPS15L1: S255
- ERBIN: S660
- FAM120A: T945
- FLII: S801
- FLNA: S1533; S1630; S2502; S1938
- FLNB: S1336; S1433
- FUBP1: S630
- GAPVD1: S466; T470
- GATAD2A: S114
- GATAD2B: S135
- GOLGA4: T31
- HEBP2: S160
- HNRNPK: S260
- HNRNPM: S594; S598
- HSP90B1: S551
- HSPA4: S780
- IQGAP1: S482
- JPT2: S97
- KHDRBS1: S29
- LASP1 (LIM and SH3 protein 1): T104
- LDHB: S44
- LIG1: S21
- LIMCH1: S908
- LMNA: S18
- MAP4: T571
- MAPK1IP1L: S15
- MARCKS: S27
- MCM2: S27
- MDC1 (mediator of DNA damage checkpoint 1): S793
- MGRN1: S502
- MLF2: S238
- MPLKIP: S115
- MRPL14: S49
- MSH6: S292; S137
- MTRR: S171
- MTUS1: S1210
- MYH9: T1313
- NACA: S191
- NEK2: S296
- NEK9: S868; S869
- NFIC: S290; S310
- NOP2: S782; S728
- NOP58: S514
- NUMA1 (nuclear mitotic apparatus protein 1): T2000
- OGFR: S378
- PABIR1: S143; S147; T149
- PABIR2 (PABIR family member 2): S115; S119
- PACSIN3 (protein kinase C and casein kinase substrate in neurons 3): S344
- PALLD: S484
- PALM: S116
- PARD3: S728
- PDCD4: S49
- PDIA6: S227
- PDLIM1: S130
- PDZD8: S989
- PHF3 (PHD finger protein 3): S1614
- PKM: S77
- POLR1G: S285
- POLR2A: S1913; S1920; S1899; S1906; S1878; S1857; T1885
- PPP1R3D (protein phosphatase 1 regulatory subunit 3D): S46
- PSMA4: S13
- PSMC5: T101
- PSMF1: S152; S153
- PSMG1: S165
- PTGES3: S113
- RANBP10: S309; S313
- RANBP2: T1144
- RBM15 (RNA binding motif protein 15): S626
- RBM7: S137
- RCN1: T76
- RPL12: S165
- RPL23A: T42
- RPS3: S224; T221
- RPS5: S142
- RPS6KA3: S715
- SCFD1: S211
- SERBP1: S234
- SF3B1: T211
- SIPA1: S67
- SIPA1L3: S158
- SLAIN2 (SLAIN family member 2): S48
- SLX9: S188
- SNRPC: S17; S19
- SORBS3: S188
- SPAG9: T191
- SRRM2: S864
- STRN: S324
- STRN3: S229
- SVIL: S494
- TBC1D10B: T152
- TERF2IP: S203
- TNS1: S915
- TNS3: S660
- TPM4: T237; T241
- TRAFD1: S480
- TRAP1: S515
- TRIOBP: S183
- TSC22D3: S42
- TSSC4: S82
- TST: S38
- TTC38: S5
- UBR4: S619; S181
- VASP: T335
- VIRMA: S1579
- WDR44: S96
- YAP1: T119
- YTHDF2: S39
- YWHAE: S233
- ZC3HC1: S62; S370
- ZNF768: S125
- ZRANB2: S153

Kinase: CDK5-CDK5R1p25
